Disease: Charcot-Marie-Tooth disease axonal type 2X
Species: Homo sapiens
Database: GenCC gene-disease validity submissions
Identifier: MONDO:0014726

Genes (1):
- SPG11 (SPG11 vesicle trafficking associated, spatacsin): strong (autosomal recessive, Genomics England PanelApp); strong (autosomal recessive, Labcorp Genetics (formerly Invitae)) PMID:26556829; supportive (autosomal recessive, Orphanet) PMID:26556829
